Phenotype: glomerulus morphogenesis
Species: Danio rerio
Database: ZFIN single-gene phenotypes, by affected structure or process
Description: The process in which the anatomical structures of the glomerulus are generated and organized. The glomerulus is a capillary tuft surrounded by Bowman's capsule in nephrons of the vertebrate kidney.
Identifier: GO:0072102
Parent terms: is a anatomical structure morphogenesis; part of glomerulus development
Child terms with annotated genes: pronephric glomerulus morphogenesis (9); glomerulus vasculature morphogenesis (1)
Aspect: biological process

Genes whose perturbation gives this phenotype (1):
- myh9a (myosin, heavy chain 9a, non-muscle): (disrupted) WT + MO1-myh9a ZDB-PUB-110823-5

Further genes annotated to more specific terms (9):
abrab, apol1, osr1, podxl, tbx16, tbxta, tdgf1, tnnt2a, wt1a
